Organism: Homo sapiens
Source: ChEA3 tissue library, liver
Content: genes co-expressed with the factor in samples of this tissue

Co-expressed genes (300):
PRLR, ZNF107, PXDNL, BPTF, RIMS1, RP11-124L9.2, TNRC18P1, RP11-557C9.1, CST9, GPR139, SDK2, DACH1, PGR, RP11-88E18.1, CTD-2008P7.6, NKAIN1, RP11-575N15.1, ZNF766, MED13L, BRIX1P1, ERBB4, HCAR1, ZNF701, TBC1D9, ARHGAP35,
TRPS1, RP11-16O13.1, ARHGEF38, ESR1, MED13, ZNF611, ZNF525, ZNF736, SRGAP1, KMT2C, ZNF137P, ZNF610, BCLAF3, HNRNPA1P14, NAALADL2, RGS22, ARID2, THSD4, GATA3, FSIP1, TESMIN, ZNF417, WASF5P, BCAS3, ZNF43,
ZNF765, ZNF845, RP11-345P4.6, REPS2, ITIH6, MRTFB, ZNF83, RAD17P1, ALMS1, ZNF92, CTD-2046J7.1, INO80D, CHCHD3P1, NHLH2, ZNF813, PRR12, RP11-1023L17.1, ATF7IP, ANKRD36, ZNF138, CH17-64J14.4, NR2E3, GRAMD4P8, ADCY1, FRYL,
ZNF708, ZNF254, ZNF264, LRIG2, PRKACB, RP11-1264N5.1, PHF21B, PRR36, ZNF519, KAT6B, ZNF528, HIVEP3, CREB1, ZNF480, BCL2, RP11-252A24.2, ELAPOR1, TAOK1, ZNF260, TET2, MAP3K1, LCOR, VWA2, TAF1, ZNF141,
BRWD1, PHC3, TULP4, RP11-486B10.4, ZNF415P1, USP49, ABO, ARSG, HNRNPUP1, LATS1, KIF27, POLR1HASP, CSPG4P12, CMYA5, VPS13B, ZNF91, UBN2, CTD-2026D20.3, ZNF445, SPEN, PDPR, MYB, GUSBP3, HOXB13, TTC6,
ZNF440, LRCH3, SYCP2, VAV3, ZNF891, ZNF609, GUSBP1, UHRF2P1, ZNF586, ZNF829, RP1-283E3.4, SPDYE2B, MCM9, RP11-153M7.3, EVL, RPS6KB1, ZNF780B, BLTP1, PREX1, RP5-1063M23.3, ZNF154, KLF8, PRDM2, CDKL5, ZNF793,
LRRC37A3, EP300, CRACR2A, CTDSPL2, TANC2, LRBA, GUSBP2, BIRC6, EPB41L4A, PUS7L, ZNF776, SMAD2, SHPRH, HMBOX1, ZNF785, RP11-115D7.3, WTIP, RC3H1, ZNF680P1, LRP2BP, SPECC1L-ADORA2A, NBEA, CROCCP3, SPDYE1, GAN,
ZMYM4, AC012513.4, NFAT5, ZNF844, TPSG1, IRX5, WDFY3, NUFIP2, TTBK2, TLK2, FAM227A, ZNF347, CASZ1, CFAP44, CFAP92, ZNF490, RBM12B, SRGAP3, ZNF605, AL050303.11, SPEF2, SPDYE15, ZNF551, SMG1P6, ZNF969P,
TTC21B, SLC25A39P1, HLA-L, RP11-274B21.2, PRR34, ATF7, RP11-10O17.1, EPC1, ZNF566, RP11-551L14.4, ZNF493, MDM2, AC004813.1, CSNK1G1, SRPK2, APPBP2, ZNF836, SLC39A6, HERC1, ARK2N, MTND2P26, ZNF460, NCKAP5, PIK3R3, ARHGAP32,
USP17L19, MAGI3, ZNF273, ASTN2, NSD3, LA16C-431H6.6, PPM1D, POMK, MTND2P31, ASXL2, EFCAB3, CICP27, INPP4B, RAPGEF6, NBPF26, LINC01347, ATCAY, CASP8AP2, ZNF737, ZNF383, ZNF345, MDM4, ZNF431, BICRAL, ANKRD36C,
KB-1562D12.2, FAM231D, ANKRD36B, ANKRD50, RP11-497H16.5, HYCC2, RPS6KA5, TPM3P9, MCPH1, SARM1, AC156455.2, GAB1, NEDD4, ZNF280D, LNPEP, ZNF562, RP11-255H23.2, MIPOL1, EDRF1, CHD9, ZNF571, TEAD2, SLC71A3P, FER1L5, ZMYND8,
RBM15, PARGP1, ZNF8, GCC2, TET3, PDPK2P, KRT18P31, GTF2IP7, YLPM1, ZNF518A, SYTL2, PCDHA9, SLC2A3P2, PIK3C3, LCORL, RP11-274B21.1, KMT2E, CERS6, LRRC37BP1, ZNF564, HELB, ZNF782, ZNF573, C2orf92, PDP2

Transcription factor: ZNF808 (zinc finger protein 808)
